microRNA set: Oxidative phosphorylation
Species: Homo sapiens
Database: miEAA, miRPathDB KEGG mature

microRNAs (8):
hsa-miR-100-5p hsa-miR-146b-3p hsa-miR-3146 hsa-miR-3173-5p hsa-miR-4777-5p hsa-miR-5091 hsa-miR-6799-3p hsa-miR-6851-3p
